Kinase: PAK4 (p21 (RAC1) activated kinase 4)
Species: Homo sapiens
Database: KEA3, STRING.bind library
Content: physical partners from STRING

Interacting proteins (69):
- ITGB1 (integrin subunit beta 1)
- ARHGEF37 (Rho guanine nucleotide exchange factor 37)
- LAMA4 (laminin subunit alpha 4)
- SLIT2 (slit guidance ligand 2)
- DAG1 (dystroglycan 1)
- FER (FER tyrosine kinase)
- ARHGEF7 (Rho guanine nucleotide exchange factor 7)
- DNMBP (dynamin binding protein)
- MUSK (muscle associated receptor tyrosine kinase)
- SSH1 (slingshot protein phosphatase 1)
- RHOU (ras homolog family member U)
- PAK1 (p21 (RAC1) activated kinase 1)
- PRMT5 (protein arginine methyltransferase 5)
- FES (FES proto-oncogene, tyrosine kinase)
- LAMB2 (laminin subunit beta 2)
- FGF1 (fibroblast growth factor 1)
- CHRM1 (cholinergic receptor muscarinic 1)
- NCK2 (NCK adaptor protein 2)
- CTTN (cortactin)
- ARHGEF6 (Rac/Cdc42 guanine nucleotide exchange factor 6)
- NCF1 (neutrophil cytosolic factor 1)
- HGF (hepatocyte growth factor)
- PREX2 (phosphatidylinositol-3,4,5-trisphosphate dependent Rac exchange factor 2)
- ARHGEF4 (Rho guanine nucleotide exchange factor 4)
- PREX1 (phosphatidylinositol-3,4,5-trisphosphate dependent Rac exchange factor 1)
- TP53 (tumor protein p53)
- LAMA3 (laminin subunit alpha 3)
- DGCR6L (DiGeorge syndrome critical region gene 6 like)
- LAMC3 (laminin subunit gamma 3)
- PAK2 (p21 (RAC1) activated kinase 2)
- RAPSN (receptor associated protein of the synapse)
- LAMA1 (laminin subunit alpha 1)
- AGRN (agrin)
- FGFR2 (fibroblast growth factor receptor 2)
- TIAM2 (TIAM Rac1 associated GEF 2)
- LAMC1 (laminin subunit gamma 1)
- LAMA2 (laminin subunit alpha 2)
- SRC (SRC proto-oncogene, non-receptor tyrosine kinase)
- UTRN (utrophin)
- GAB1 (GRB2 associated binding protein 1)
- EEF1A1 (eukaryotic translation elongation factor 1 alpha 1)
- DMD (dystrophin)
- ITGA1 (integrin subunit alpha 1)
- PIK3R1 (phosphoinositide-3-kinase regulatory subunit 1)
- GRB2 (growth factor receptor bound protein 2)
- PAK3 (p21 (RAC1) activated kinase 3)
- ARHGEF38 (Rho guanine nucleotide exchange factor 38)
- NCF4 (neutrophil cytosolic factor 4)
- SPATA13 (spermatogenesis associated 13)
- NCK1 (NCK adaptor protein 1)
- ROBO1 (roundabout guidance receptor 1)
- MET (MET proto-oncogene, receptor tyrosine kinase)
- PXN (paxillin)
- LAMC2 (laminin subunit gamma 2)
- CDC42 (cell division cycle 42)
- LAMA5 (laminin subunit alpha 5)
- TIAM1 (TIAM Rac1 associated GEF 1)
- GIT2 (GIT ArfGAP 2)
- ACTA1 (actin alpha 1, skeletal muscle)
- G6PD (glucose-6-phosphate dehydrogenase)
- ITGAV (integrin subunit alpha V)
- CHRNA1 (cholinergic receptor nicotinic alpha 1 subunit)
- ARHGEF9 (Cdc42 guanine nucleotide exchange factor 9)
- LAMB3 (laminin subunit beta 3)
- LAMB1 (laminin subunit beta 1)
- PTK2 (protein tyrosine kinase 2)
- DVL1 (dishevelled segment polarity protein 1)
- PAK5 (p21 (RAC1) activated kinase 5)
- MST1R (macrophage stimulating 1 receptor)
